Organism: Homo sapiens
Source: miEAA, miRTarBase mature

microRNAs (45):
- hsa-miR-1178-5p
- hsa-miR-1233-5p
- hsa-miR-1277-5p
- hsa-miR-190a-3p
- hsa-miR-219b-5p
- hsa-miR-2467-3p
- hsa-miR-297
- hsa-miR-30c-1-3p
- hsa-miR-30c-2-3p
- hsa-miR-3153
- hsa-miR-3179
- hsa-miR-3202
- hsa-miR-335-5p
- hsa-miR-3678-3p
- hsa-miR-3924
- hsa-miR-425-3p
- hsa-miR-4651
- hsa-miR-4708-5p
- hsa-miR-4716-3p
- hsa-miR-4747-5p
- hsa-miR-4787-5p
- hsa-miR-5011-5p
- hsa-miR-5196-5p
- hsa-miR-520g-5p
- hsa-miR-567
- hsa-miR-583
- hsa-miR-608
- hsa-miR-625-5p
- hsa-miR-656-3p
- hsa-miR-6731-5p
- hsa-miR-6733-5p
- hsa-miR-6739-5p
- hsa-miR-6752-5p
- hsa-miR-6756-5p
- hsa-miR-6766-5p
- hsa-miR-6778-5p
- hsa-miR-6788-5p
- hsa-miR-6794-5p
- hsa-miR-6842-5p
- hsa-miR-6873-5p
- hsa-miR-6878-5p
- hsa-miR-6879-3p
- hsa-miR-7110-5p
- hsa-miR-8075
- hsa-miR-8085

microRNA set: SPSB1
